brachydactyly type E1
Xenopus laevis, Alliance of Genome Resources disease annotations

A brachydactyly characterized by shortening of the fingers, mainly in the metacarpals and metatarsals, that has material basis in heterozygous mutation in the HOXD13 gene on chromosome 2q31.

Identifier: DOID:0110972
Synonyms: BDE1; BRACHYDACTYLY SYNDROME TYPE E
Parent terms: is a genetic disease; is a Congenital Foot Deformities; is a Congenital Hand Deformities; is a Brachydactyly, Type E
Evidence codes: IEA electronic annotation

Associated genes (2):
- hoxd13.S (homeobox D13 S homeolog): implicated via orthology, IEA based on HOXD13 (Hsa)
- hoxd13.L (homeobox D13 L homeolog): implicated via orthology, IEA based on HOXD13 (Hsa)
